# proton-transporting V-type ATPase complex

Organism: Dictyostelium discoideum
Source: Gene Ontology annotations
Aspect: cellular component
Evidence codes: IBA biological aspect of ancestor

A proton-transporting two-sector ATPase complex that couples ATP hydrolysis to the transport of protons across a concentration gradient. The resulting transmembrane electrochemical potential of H+ is used to drive a variety of (i) secondary active transport systems via H+-dependent symporters and antiporters and (ii) channel-mediated transport systems. The complex comprises a membrane sector (V0) that carries out proton transport and a cytoplasmic compartment sector (V1) that catalyzes ATP hydrolysis. V-type ATPases are found in the membranes of organelles such as vacuoles, endosomes, and lysosomes, and in the plasma membrane.

Genes annotated directly (3):
- DDB_G0273483 (hypothetical protein): part of, IBA
- DDB_G0273537 (hypothetical protein): part of, IBA
- DDB_G0274331 (vacuolar ATP synthase subunit D): part of, IBA

Further genes annotated to more specific terms (13):
DDB_G0274141, DDB_G0274723, DDB_G0277971, vatA, vatB, vatC, vatD-1, vatD-2, vatE, vatF, vatH, vatM, vatP

Identifier: GO:0033176
Synonyms: hydrogen-translocating V-type ATPase complex
Parent terms: is a proton-transporting two-sector ATPase complex; is a cation-transporting ATPase complex; is a ATPase complex
Child terms with annotated genes: vacuolar proton-transporting V-type ATPase complex (12); proton-transporting V-type ATPase, V0 domain (5); proton-transporting V-type ATPase, V1 domain (7)
